Organism: Candida tropicalis MYA-3404
Source: Gene Ontology annotations
Aspect: biological process
Evidence codes: IEA electronic annotation

Genes annotated directly (3):
- THI20 (trifunctional hydroxymethylpyrimidine kinase/phosphomethylpyrimidine kinase/thiaminase): acts upstream of or within, IEA
- THI13 (4-amino-5-hydroxymethyl-2-methylpyrimidine phosphate synthase): acts upstream of or within, IEA
- THI6 (bifunctional hydroxyethylthiazole kinase/thiamine-phosphate diphosphorylase): acts upstream of or within, IEA

GO term: thiamine biosynthetic process
The chemical reactions and pathways resulting in the formation of thiamine (vitamin B1), a water soluble vitamin present in fresh vegetables and meats, especially liver.
Identifier: GO:0009228
Synonyms: thiamin anabolism; thiamin biosynthetic process; thiamine biosynthesis; thiamine formation; thiamine synthesis; vitamin B1 biosynthesis
Parent terms: is a thiamine metabolic process; is a primary alcohol biosynthetic process; is a thiamine-containing compound biosynthetic process
